GO term: transferase complex
Species: Caenorhabditis elegans
Database: Gene Ontology annotations
Description: A protein complex capable of catalyzing the transfer of a group, e.g. a methyl group, glycosyl group, acyl group, phosphorus-containing, or other groups, from one compound (generally regarded as the donor) to another compound (generally regarded as the acceptor).
Identifier: GO:1990234
Parent terms: is a catalytic complex
Child terms with annotated genes: ubiquitin ligase complex (122); EKC/KEOPS complex (4); glycosylphosphatidylinositol-N-acetylglucosaminyltransferase (GPI-GnT) complex (2); palmitoyltransferase complex (3); acetolactate synthase complex (1); CAAX-protein geranylgeranyltransferase complex (1); glycine cleavage complex (3); protein farnesyltransferase complex (2); Rab-protein geranylgeranyltransferase complex (3); oligosaccharyltransferase complex (7); ubiquitin conjugating enzyme complex (4); mannosyltransferase complex (3); polyprenyl diphosphate synthase complex (3); Atg12-Atg5-Atg16 complex (4); methyltransferase complex (34); fatty acid beta-oxidation multienzyme complex (3); GPI-anchor transamidase complex (5); oxoglutarate dehydrogenase complex (4); transferase complex, transferring phosphorus-containing groups (171); SUMO ligase complex (6); 2-(3-amino-3-carboxypropyl)histidine synthase complex (2); branched-chain alpha-ketoacid dehydrogenase complex (3); acetyltransferase complex (50); sulfurtransferase complex (5); GTPBP3-MTO1 complex (1)
Aspect: cellular component
Further genes annotated only to more specific terms: 428
Evidence codes: IEA electronic annotation; NAS non-traceable author statement

Genes annotated directly (3):
- lgg-3 (Ubiquitin-like protein atg-12): part of, NAS PMID:24185444
- elc-1 (Elongin-C): part of, IEA
- atg-5 (Autophagy-related protein 5): part of, NAS PMID:24185444
